# macrophage fusion (GO:0034238)

Organism: Homo sapiens
Source: miEAA, GO Annotations indirect mature

microRNAs (23):
- hsa-let-7b-5p
- hsa-miR-101-3p
- hsa-miR-1260b
- hsa-miR-1265
- hsa-miR-155-5p
- hsa-miR-190a-3p
- hsa-miR-3152-3p
- hsa-miR-3937
- hsa-miR-423-5p
- hsa-miR-4493
- hsa-miR-4672
- hsa-miR-4789-5p
- hsa-miR-552-3p
- hsa-miR-5702
- hsa-miR-582-5p
- hsa-miR-605-3p
- hsa-miR-6126
- hsa-miR-6504-3p
- hsa-miR-6768-5p
- hsa-miR-6864-5p
- hsa-miR-769-3p
- hsa-miR-8070
- hsa-miR-8080
